GO0032777 piccolo nua4 histone acetyltransferase complex
Homo sapiens, miEAA, miRWalk GO mature

microRNAs (6):
hsa-miR-130b-3p, hsa-miR-378a-5p, hsa-miR-19b-3p, hsa-miR-103a-3p, hsa-miR-766-3p, hsa-miR-16-5p
